Organism: Homo sapiens
Source: Human Phenotype Ontology gene annotations

Genes with this phenotype in their diseases (1):
- HOXA13 (homeobox A13): hand-foot-genital syndrome (OMIM:140000, 1/1)

Further genes annotated to more specific terms (163):
NADSYN1, DDB1, ALG9, GLI3, SIK1, RHOBTB2, LHX1, FANCM, PORCN, TP63, KIF14, HS2ST1, LMOD1, SLC22A12, ACTB, AXIN1, SPINT2, SLC25A22, SOS2, KCTD1, TRIM8, B3GLCT, GRM7, FANCA, ERCC4,
PIGP, RAB23, GRIN1, BRCA2, BBS12, ITGB4, MBTPS2, FREM2, ACTG2, LAMC2, SLC6A17, SLX4, APC2, SOX17, VANGL1, PRKACA, MAPRE2, PAK2, MYH11, SOS1, MED16, FANCI, TMEM231, RIPK4, NDUFAF3,
APRT, DMXL2, GPC4, PEX6, TMEM237, GNAO1, SLC32A1, ITGA6, RBM8A, PLD1, NDC1, B9D1, TCTN1, HNF1B, ARX, PIGN, NODAL, MAD2L2, FANCL, EDNRA, RAD51, RFWD3, TMEM216, NEUROD2, RPGRIP1,
LONP1, FANCF, FUZ, KCNA1, HPSE2, BRCA1, CCNQ, FANCB, PNKP, RPGRIP1L, MYLK, LMNA, FLNA, SCN1B, IFT140, TAF4, GLI1, NCAPG2, TMEM67, CHRM3, KMT2D, PIGQ, XRCC2, GRIP1, LAMA3,
BCOR, RNU4ATAC, FIBP, CEP55, TCTN3, KDM6A, FAM20C, LGI1, TCTN2, PBX1, CC2D2A, TBX18, MED12, CDKL5, SMC3, CPT2, FANCC, NSD1, EPG5, MKS1, MKKS, WFS1, PSMD12, PLEC, EVC2,
FANCG, BRIP1, FANCE, ZMPSTE24, ERCC8, NAA10, FAAP100, PRPS1, RAD51C, FANCD2, DYNC2LI1, UBE2T, ACTG1, B9D2, PIEZO2, SCN2A, GSN, SETBP1, CSPP1, NPHP3, PRKACB, ERCC6, FOXF1, LAMB3, CASK,
CEP290, CACNA1E, TXNDC15, EVC, GATA6, PIGT, PALB2, AVPR2, ARID1B, TMEM107, GPC3, AQP2, COL18A1

Phenotype: Abnormal ureter morphology
A structural abnormality of the ureter. The ureter is the duct by which urine passes from the kidney to the bladder.
Identifier: HP:0025633
Parent terms: is a Abnormality of the ureter
Child terms with annotated genes: Ureterocele (32); Hydroureter (80); Ureteral duplication (47); Ureteral atresia (3); Ureteral agenesis (4); Ureteral hypoplasia (4); Urolithiasis (5); Ectopic ureteral orifice (1)
